oxaloacetate metabolic process
Pseudomonas aeruginosa PAO1, Gene Ontology annotations

The chemical reactions and pathways involving oxaloacetate, the anion of oxobutanedioic acid, an important intermediate in metabolism, especially as a component of the TCA cycle.

Identifier: GO:0006107
Synonyms: oxaloacetate metabolism
Parent terms: is a dicarboxylic acid metabolic process
Aspect: biological process
Evidence codes: IBA biological aspect of ancestor; IEA electronic annotation

Genes annotated directly (3):
- PA0883 (acyl-CoA lyase subunit beta): involved in, IBA
- PA4872 (hypothetical protein): involved in, IEA
- ppc (phosphoenolpyruvate carboxylase): involved in, IBA; IEA
